Organism: Homo sapiens
Source: Enrichr library PFOCR Pathways 2023
Set type: genes read from a pathway figure of a published paper
Resource: https://pfocr.wikipathways.org/

Genes (9):
- EGFR (epidermal growth factor receptor)
- MLST8 (MTOR associated protein MLST8)
- MTOR (mechanistic target of rapamycin kinase)
- PGF (placental growth factor)
- PTEN (phosphatase and tensin homolog)
- RICTOR (RPTOR independent companion of MTOR complex 2)
- STK11 (serine/threonine kinase 11)
- TSC1 (TSC complex subunit 1)
- TSC2 (TSC complex subunit 2)

Gene set: PMC5006112 F1
Study: PMC5006112
